Organism: Homo sapiens
Source: miEAA, miRWalk GO mature

microRNAs (49):
- hsa-miR-200a-3p
- hsa-miR-34a-5p
- hsa-miR-766-3p
- hsa-miR-103a-3p
- hsa-miR-128-3p
- hsa-miR-744-5p
- hsa-miR-28-5p
- hsa-miR-21-5p
- hsa-miR-421
- hsa-miR-335-5p
- hsa-miR-30a-5p
- hsa-miR-31-5p
- hsa-miR-18a-5p
- hsa-miR-218-5p
- hsa-miR-10b-5p
- hsa-miR-1260b
- hsa-miR-17-5p
- hsa-let-7i-5p
- hsa-miR-155-5p
- hsa-miR-145-5p
- hsa-miR-26b-5p
- hsa-miR-34c-5p
- hsa-miR-16-5p
- hsa-miR-197-3p
- hsa-miR-375-3p
- hsa-miR-1301-3p
- hsa-miR-331-3p
- hsa-miR-34b-3p
- hsa-let-7a-5p
- hsa-miR-181a-5p
- hsa-miR-320a-3p
- hsa-miR-30c-5p
- hsa-miR-125b-5p
- hsa-miR-148b-3p
- hsa-miR-29a-3p
- hsa-miR-214-3p
- hsa-miR-98-5p
- hsa-miR-196b-5p
- hsa-miR-484
- hsa-miR-193b-3p
- hsa-miR-324-5p
- hsa-miR-877-3p
- hsa-miR-505-5p
- hsa-miR-92a-3p
- hsa-miR-192-5p
- hsa-miR-324-3p
- hsa-mir-31
- hsa-miR-1-3p
- hsa-miR-124-3p

microRNA set: GO0042110 t cell activation
